Organism: Homo sapiens
Source: Enrichr library DSigDB
Set type: genes related to a drug: targets, kinase assay hits, perturbation signatures and literature links
Resource: http://tanlab.ucdenver.edu/DSigDB/DSigDBv1.0/

Genes (26):
ACHE, AQP5, CD40, CHRM1, CHRM2, CHRM3, CHRM4, CHRM5, CHRNA4, CHRNA7, CHRNB2, FASLG, GRM4, KCNJ3, LYZ, MAPK1, MAPK3, MRGPRX1, P2RY2, PLCG1, PRKCZ, RPS6KB1, TNF, TRHR, TRPC4,
TRPC5

Gene set: carbachol CTD 00005572
